Organism: Homo sapiens
Source: Enrichr library DisGeNET
Set type: genes associated with a disease
Resource: https://www.disgenet.org

Genes (25):
CSF2, MIR155, MT3, ALDOC, IL16, CX3CL1, LAMC2, S100B, NFKB1, CHP1, MIF, ATP6AP1, GJB6, CD9, CD44, PARP1, NRSN1, RAB5A, OCA2, TPPP, PARG, PENK, GJA1, CX3CR1, TMED2

Gene list: Borna Disease
